chloride:monoatomic cation symporter activity
Drosophila melanogaster, Gene Ontology annotations

Enables the transfer of a solute or solutes from one side of a membrane to the other according to the reaction: cation(out) + Cl-(out) = cation(in) + Cl-(in).

Identifier: GO:0015377
Parent terms: is a chloride transmembrane transporter activity; is a monoatomic anion:monoatomic cation symporter activity
Child terms with annotated genes: sodium:chloride symporter activity (7); potassium:chloride symporter activity (5)
Aspect: molecular function
Evidence codes: IEA electronic annotation

Genes annotated directly: enables, IEA (5):
Ncc69, CG12773, kcc, CG10413, NKCC

Further genes annotated to more specific terms (5):
DAT, SerT, Vmat, Gat, prt
